# Spinocerebellar ataxia

Organism: Homo sapiens
Source: Enrichr library Rare Diseases GeneRIF Gene Lists
Set type: genes associated with a disease
Resource: https://www.ncbi.nlm.nih.gov/gene/about-generif

Genes (104):
- AFG3L2 (AFG3 like matrix AAA peptidase subunit 2)
- ANO10 (anoctamin 10)
- ANP32A (acidic nuclear phosphoprotein 32 family member A)
- APOE (apolipoprotein E)
- APTX (aprataxin)
- ATM (ATM serine/threonine kinase)
- ATN1 (atrophin 1)
- ATR (ATR checkpoint kinase)
- ATXN1 (ataxin 1)
- ATXN10 (ataxin 10)
- ATXN1L (ataxin 1 like)
- ATXN2 (ataxin 2)
- ATXN2L (ataxin 2 like)
- ATXN3 (ataxin 3)
- ATXN7 (ataxin 7)
- ATXN8 (ataxin 8)
- ATXN8OS (ATXN8 opposite strand lncRNA)
- BAG2 (BAG cochaperone 2)
- BAK1 (BCL2 antagonist/killer 1)
- BAX (BCL2 associated X, apoptosis regulator)
- BEAN1 (brain expressed associated with NEDD4 1)
- BECN1 (beclin 1)
- BIK (BCL2 interacting killer)
- BLM (BLM RecQ like helicase)
- BRCA1 (BRCA1 DNA repair associated)
- C9orf72 (C9orf72-SMCR8 complex subunit)
- CACNA1A (calcium voltage-gated channel subunit alpha1 A)
- CCDC88C (coiled-coil and HOOK domain protein 88C)
- CDKN1A (cyclin dependent kinase inhibitor 1A)
- CDKN2A (cyclin dependent kinase inhibitor 2A)
- CIC (capicua transcriptional repressor)
- CNTN4 (contactin 4)
- DNM1L (dynamin 1L)
- ELOVL4 (ELOVL fatty acid elongase 4)
- ELOVL5 (ELOVL fatty acid elongase 5)
- FAS (Fas cell surface death receptor)
- FGF14 (fibroblast growth factor 14)
- FMR1 (fragile X messenger ribonucleoprotein 1)
- FUS (FUS DNA/RNA binding protein)
- FXN (frataxin)
- GBA2 (glucosylceramidase beta 2)
- GOSR2 (golgi SNAP receptor complex member 2)
- GRID2 (glutamate ionotropic receptor delta type subunit 2)
- GRIK2 (glutamate ionotropic receptor kainate type subunit 2)
- GRM1 (glutamate metabotropic receptor 1)
- H2AX (H2A.X variant histone)
- HSPA5 (heat shock protein family A (Hsp70) member 5)
- HSPB1 (heat shock protein family B (small) member 1)
- HSPB2 (heat shock protein family B (small) member 2)
- HSPB8 (heat shock protein family B (small) member 8)
- HTT (huntingtin)
- IL6 (interleukin 6)
- ISG15 (ISG15 ubiquitin like modifier)
- ITPR1 (inositol 1,4,5-trisphosphate receptor type 1)
- KCNC3 (potassium voltage-gated channel subfamily C member 3)
- KCND3 (potassium voltage-gated channel subfamily D member 3)
- KLHL1 (kelch like family member 1)
- LIG3 (DNA ligase 3)
- LY6E (lymphocyte antigen 6 family member E)
- MRE11 (MRE11 double strand break repair nuclease)
- MT-ATP6 (mitochondrially encoded ATP synthase 6)
- MT-ND3 (mitochondrially encoded NADH dehydrogenase 3)
- MT-TK (mitochondrially encoded tRNA lysine)
- MT-TL1 (mitochondrially encoded tRNA leucine 1 (UUA/G))
- MYC (MYC proto-oncogene, bHLH transcription factor)
- NBN (nibrin)
- NOP56 (NOP56 ribonucleoprotein)
- PDYN (prodynorphin)
- PLEKHG4 (pleckstrin homology and RhoGEF domain containing G4)
- PLK1 (polo like kinase 1)
- PNKP (polynucleotide kinase 3'-phosphatase)
- PNPLA6 (patatin like domain 6, lysophospholipase)
- POLG (DNA polymerase gamma, catalytic subunit)
- PPP2R2B (protein phosphatase 2 regulatory subunit Bbeta)
- PRKCG (protein kinase C gamma)
- PRKDC (protein kinase, DNA-activated, catalytic subunit)
- PRKN (parkin RBR E3 ubiquitin protein ligase)
- PSEN1 (presenilin 1)
- RAD50 (RAD50 double strand break repair protein)
- RBM17 (RNA binding motif protein 17)
- SACS (sacsin molecular chaperone)
- SETX (senataxin)
- SIL1 (SIL1 nucleotide exchange factor)
- SLC52A2 (solute carrier family 52 member 2)
- SNX14 (sorting nexin 14)
- SOD1 (superoxide dismutase 1)
- SPG7 (SPG7 matrix AAA peptidase subunit, paraplegin)
- SPTBN2 (spectrin beta, non-erythrocytic 2)
- SQSTM1 (sequestosome 1)
- STUB1 (STIP1 homology and U-box containing protein 1)
- SUMF1 (sulfatase modifying factor 1)
- SYNE1 (spectrin repeat containing nuclear envelope protein 1)
- TARDBP (TAR DNA binding protein)
- TBP (TATA-box binding protein)
- TDP1 (tyrosyl-DNA phosphodiesterase 1)
- TGM6 (transglutaminase 6)
- TMEM240 (transmembrane protein 240)
- TOP1 (DNA topoisomerase I)
- TP53 (tumor protein p53)
- TTBK2 (tau tubulin kinase 2)
- TTPA (alpha tocopherol transfer protein)
- TWNK (twinkle mtDNA helicase)
- UBE2E1 (ubiquitin conjugating enzyme E2 E1)
- VCP (valosin containing protein)
